Organism: Gallus gallus
Source: Gene Ontology annotations
Aspect: molecular function
Evidence codes: IEA electronic annotation

Genes annotated directly (1):
- EIF2S1: enables, IEA

GO term: IRES-mediated translation initiation factor activity
A translation initiation factor activity that enables interaction with internal ribosome entry sites (IRESs) located within mRNA, promoting ribosome recruitment and assembly at internal initiation sites and translation initiation independent of the 5' cap structure.
Identifier: GO:0160297
Parent terms: is a translation initiation factor activity
